embryo mesenchyme (part 1 of 2)
Mus musculus, Alliance of Genome Resources curated wild-type expression

Identifier: EMAPA:35961
Parent terms: is a mesenchyme; part of embryo
Child terms with annotated genes: head mesenchyme (882); trunk mesenchyme (2096); genitourinary system mesenchyme (279); tail mesenchyme (608); limb mesenchyme (1554); cartilage condensation (666); mesenchyme derived from neural crest (283); pre-cartilage condensation (351); branchial arch mesenchyme (328); paraxial mesenchyme (1411); alimentary system mesenchyme (832); reproductive system mesenchyme (538); urinary system mesenchyme (1330); integumental system mesenchyme (46); respiratory system mesenchyme (486); sensory organ mesenchyme (396); cardiovascular system mesenchyme (48); tendon primordium (11)
Aspect: anatomical structure
Further genes annotated only to more specific terms: 3845

Genes expressed here (628):
- A2m: (TS23, RNA in situ) PMID:21267068
- A530020G20Rik: (TS23, RNA in situ) PMID:21267068
- Abca9: (TS23, RNA in situ) PMID:21267068
- Abcb10: (TS21, RNA in situ) PMID:10835348
- Abi3bp: (TS23, RNA in situ) PMID:21267068
- Abr: (TS23, RNA in situ) PMID:21267068
- Abtb2: (TS23, RNA in situ) PMID:21267068
- Acat3: (TS23, RNA in situ) PMID:21267068
- Acin1: (TS24, RNA in situ) PMID:15226823
- Ackr3: (TS23, RNA in situ) PMID:21267068
- Acta1: (TS16, RNA in situ) PMID:3075543
- Actc1: (TS16, RNA in situ) PMID:3075543; (TS14, RNA in situ) PMID:3075543
- Acvr2b: (TS13, RNA in situ) PMID:7748787
- Adam12: (TS23, RNA in situ) PMID:21267068
- Adamts5: (TS22, RNA in situ) PMID:12466854; (TS17, RNA in situ) PMID:10464288
- Adamts7: (TS19, immunohistochemistry) PMID:19487464
- Adar: (TS24, RNA in situ) PMID:15226823
- Adgre1 (adhesion G protein-coupled receptor E1): (TS20, immunohistochemistry) PMID:18680569; (TS17, immunohistochemistry) PMID:15580571
- Adm (adrenomedullin): (TS15, immunohistochemistry) PMID:9724050
- Aebp1: (TS24, immunohistochemistry) PMID:15749083
- Agtr2 (angiotensin II receptor, type 2): (TS22, RNA in situ) PMID:7731139; (TS20, RNA in situ) PMID:7731139
- Aif1: (TS22, immunohistochemistry) PMID:18680569; (TS20, immunohistochemistry) PMID:18680569; 1 more
- Aire: (TS22, RNA in situ) PMID:12466854
- Akr1a1: (TS13, RNA in situ) PMID:10842086
- Alcam: (TS23, RNA in situ) PMID:21267068
- Aldh1a2: (TS12, RNA in situ) PMID:9106168
- Alk: (TS20, RNA in situ) PMID:16458083
- Angpt1: (TS20, RNA in situ) PMID:9204896
- Angptl2: (TS23, RNA in situ) PMID:21267068
- Ano6: (TS13, RNA in situ) PMID:19059364
- Anpep: (TS23, RNA in situ) PMID:21267068
- Anxa4: (TS23, immunohistochemistry) PMID:8744441
- Apln: (TS23, RNA in situ) PMID:21267068
- Aplnr: (TS13, RNA in situ) PMID:17412318
- App: (TS22, RNA in situ) PMID:12466854
- Ar: (TS25, immunohistochemistry) PMID:11735006; (TS26, immunohistochemistry) PMID:11735006
- Arf6: (TS21, RNA in situ) PMID:21069828
- Arg1: (TS13, RNA in situ) PMID:18973680
- Arhgap20: (TS23, RNA in situ) PMID:21267068
- Arid1a: (TS15, RNA in situ) PMID:21647563
- Arid5b: (TS20, RNA in situ) PMID:11404092
- Atp5pf: (TS22, RNA in situ) PMID:12466854
- Atp5po: (TS22, RNA in situ) PMID:12466854
- Atxn2: (TS14, immunohistochemistry) PMID:11471052
- Atxn7: (TS23, RNA in situ) PMID:21267068
- Axin2: (TS18, RNA in situ) PMID:9554852; (TS20, RNA in situ) PMID:9554852
- Axl: (TS22, RNA in situ) PMID:1320243; (TS24, RNA in situ) PMID:1320243; 2 more
- Barx1: (TS17, RNA in situ) PMID:15329346; (TS15, RNA in situ) PMID:15329346
- Bcl2: (TS17, immunohistochemistry) PMID:8030757
- Bgn: (TS13, RNA in situ) PMID:12799472; (TS15, RNA in situ) PMID:12799472; 1 more
- Bmp1 (bone morphogenetic protein 1): (TS13, RNA in situ) PMID:7798260; (TS15, RNA in situ) PMID:8174772; 1 more
- Bmp2: (TS11, RNA in situ) PMID:12397106; (TS17, RNA in situ) PMID:17066377
- Bmp3: (TS19, RNA in situ) PMID:17066377
- Bmp4: (TS19, RNA in situ) PMID:17066377; (TS14, RNA in situ) PMID:1893873; 12 more
- Bmp5: (TS19, RNA in situ) PMID:17066377; (TS12, RNA in situ) PMID:10079236
- Bmp6 (bone morphogenetic protein 6): (TS19, RNA in situ) PMID:17066377
- Bmp7: (TS11, RNA in situ) PMID:12397106; (TS14, RNA in situ) PMID:15843411; 5 more
- Bmpr1a: (TS20, RNA in situ) PMID:7750489
- Bnip3: (TS23, RNA in situ) PMID:21267068
- Boc: (TS25, RNA in situ) PMID:11891987; (TS23, RNA in situ) PMID:21267068; 1 more
- Brk1: (TS21, knock-in reporter) PMID:20861187
- Brwd1: (TS22, RNA in situ) PMID:12466854
- Btg3: (TS22, RNA in situ) PMID:12466854
- C2cd2: (TS22, RNA in situ) PMID:12466854
- Camk2d (calcium/calmodulin-dependent protein kinase II, delta): (TS23, RNA in situ) PMID:21267068
- Carm1: (TS13, RNA in situ) PMID:19598128
- Cbln2 (cerebellin 2 precursor protein): (TS23, RNA in situ) PMID:21267068
- Cbr1: (TS22, RNA in situ) PMID:12466854
- Cbr3: (TS22, RNA in situ) PMID:12466854
- Ccdc3: (TS23, RNA in situ) PMID:21267068
- Ccn4: (TS23, RNA in situ) PMID:21267068
- Ccnd1: (TS11, RT-PCR) PMID:9603423
- Ccnd2: (TS11, RT-PCR) PMID:9603423; (TS12, RNA in situ) PMID:9603423
- Ccnd3: (TS12, RNA in situ) PMID:9603423
- Cct8: (TS22, RNA in situ) PMID:12466854
- Cd248: (TS23, immunohistochemistry) PMID:16965941
- Cd44 (CD44 antigen): (TS15, immunohistochemistry) PMID:7507029; (TS17, immunohistochemistry) PMID:7507029
- Cd52: (TS23, RNA in situ) PMID:21267068
- Cd55b: (TS23, RNA in situ) PMID:21267068
- Cd68: (TS23, RNA in situ) PMID:21267068
- Cdca3: (TS23, RNA in situ) PMID:21267068
- Cdh11: (TS18, RNA in situ) PMID:15339983; (TS19, RNA in situ) PMID:7750649
- Cdkn1c: (TS15, RNA in situ) PMID:7729684
- Cdx1: (TS13, RNA in situ) PMID:7900985; (TS12, immunohistochemistry) PMID:7900985
- Cdx4: (TS13, immunohistochemistry) PMID:7734393
- Cenpu: (TS15, RNA in situ) PMID:23724000
- Cer1: (TS12, RNA in situ) PMID:9431803
- Cfap298: (TS22, RNA in situ) PMID:12466854
- Cfap410: (TS22, RNA in situ) PMID:12466854
- Cfdp1 (craniofacial development protein 1): (TS12, immunohistochemistry) PMID:10415329
- Cfh: (TS23, RNA in situ) PMID:21267068
- Chaf1b: (TS22, RNA in situ) PMID:12466854
- Chrd: (TS20, RNA in situ) PMID:10767089; (TS17, RNA in situ) PMID:10767089; 3 more
- Chst12 (carbohydrate sulfotransferase 12): (TS23, RNA in situ) PMID:21267068
- Cilp: (TS23, RNA in situ) PMID:21267068
- Cited2: (TS11, RNA in situ) PMID:9533950; (TS13, RNA in situ) PMID:19598128
- Cldn14: (TS22, RNA in situ) PMID:12466854
- Clec12a: (TS23, RNA in situ) PMID:21267068
- Cnn3 (calponin 3, acidic): (TS23, RNA in situ) PMID:21267068
- Col15a1: (TS23, RNA in situ) PMID:21267068
- Col18a1: (TS23, RNA in situ) PMID:21267068
- Col1a1: (TS22, RNA in situ) PMID:1879363
- Col1a2: (TS23, RNA in situ) PMID:21267068
- Col26a1: (TS23, RNA in situ) PMID:21267068
- Col2a1: (TS22, RNA in situ) PMID:1879363; (TS23, RNA in situ) PMID:21267068; 3 more
- Col4a1 (collagen, type IV, alpha 1): (TS20, RNA in situ) PMID:8359228; (TS23, RNA in situ) PMID:21267068
- Col5a1: (TS17, RNA in situ) PMID:17024418; (TS24, RNA in situ) PMID:15908193; 3 more
- Col5a2 (collagen, type V, alpha 2): (TS24, RNA in situ) PMID:1297453; (TS19, immunohistochemistry) PMID:25987251; 1 more
- Col5a3: (TS24, RNA in situ) PMID:15908193; (TS24, immunohistochemistry) PMID:15908193; 1 more
- Colec12: (TS23, RNA in situ) PMID:21267068
- Cox6a2 (cytochrome c oxidase subunit 6A2): (TS23, RNA in situ) PMID:21267068
- Cpa3: (TS23, RNA in situ) PMID:21267068
- Crabp1: (TS12, RNA in situ) PMID:1849812; (TS11, RNA in situ) PMID:1849812
- Crabp2: (TS23, RNA in situ) PMID:21267068; (TS17, RNA in situ) PMID:1333403
- Crebbp: (TS13, RNA in situ) PMID:19598128
- Crocc2: (TS23, RNA in situ) PMID:21267068
- Cryaa: (TS22, RNA in situ) PMID:12466854
- Csf1r: (TS17, immunohistochemistry) PMID:15580571; (TS19, RNA in situ) PMID:9823776
- Csnk2a1: (TS17, immunohistochemistry) PMID:8184654; (TS23, immunohistochemistry) PMID:8184654; 1 more
- Csnk2b: (TS17, immunohistochemistry) PMID:8184654; (TS17, RNA in situ) PMID:8184654
- Cstb: (TS22, RNA in situ) PMID:12466854
- Ctf1: (TS19, immunohistochemistry) PMID:8625793
- Cthrc1: (TS23, RNA in situ) PMID:21267068
- Ctla2a: (TS23, RNA in situ) PMID:21267068
- Ctnna1: (TS12, immunohistochemistry) PMID:8821035
- Ctnnb1: (TS12, immunohistochemistry) PMID:8821035
- Cxcl12: (TS22, RNA in situ) PMID:10479460; (TS17, RNA in situ) PMID:10479460
- Cyfip1: (TS17, RNA in situ) PMID:9756361
- Cyp26a1: (TS15, RNA in situ) PMID:16615129; (TS16, RNA in situ) PMID:11520679; 1 more
- Dab1: (TS23, RNA in situ) PMID:21267068
- Dab2: (TS22, immunohistochemistry) PMID:18680569; (TS20, immunohistochemistry) PMID:18680569; 1 more
- Dact1 (dishevelled-binding antagonist of beta-catenin 1): (TS23, RNA in situ) PMID:21267068; (TS12, RNA in situ) PMID:16278878
- Dct: (TS21, RNA in situ) PMID:7619726; (TS20, RNA in situ) PMID:7619726; 1 more
- Dkk1: (TS12, RNA in situ) PMID:9450748
- Dkk2 (dickkopf WNT signaling pathway inhibitor 2): (TS23, RNA in situ) PMID:10495270
- Dkk3: (TS23, RNA in situ) PMID:10495270
- Dlc1: (TS12, RNA in situ) PMID:38873887
- Dmrt2: (TS23, RNA in situ) PMID:21267068
- Dnm3os: (TS17, RNA in situ) PMID:15885504
- Dppa3: (TS12, immunohistochemistry) PMID:22019303; (TS13, immunohistochemistry) PMID:22019303
- Dscam: (TS19, RNA in situ) PMID:9426258
- Dusp6 (dual specificity phosphatase 6): (TS11, RNA in situ) PMID:11960712
- Dvl2: (TS22, RNA in situ) PMID:16487141
- Dyrk1a: (TS22, RNA in situ) PMID:12466854
- Dzip1: (TS23, RNA in situ) PMID:21267068
- Ebf3: (TS23, RNA in situ) PMID:21267068
- Ece2: (TS17, RNA in situ) PMID:10811845
- Edn1: (TS23, RNA in situ) PMID:21267068
- Ednra: (TS19, RNA in situ) PMID:10479458
- Ednrb: (TS23, RNA in situ) PMID:21267068
- Efemp1: (TS23, RNA in situ) PMID:21267068
- Efna1: (TS12, RNA in situ) PMID:16466970
- Efna3: (TS13, RNA in situ) PMID:16466970; (TS12, RNA in situ) PMID:16466970; 1 more
- Efna5: (TS19, RNA in situ) PMID:10781950; (TS20, RNA in situ) PMID:10781950
- Efnb1: (TS22, RNA in situ) PMID:7649373; (TS20, RNA in situ) PMID:7649373; 1 more
- Egf: (TS18, immunohistochemistry) PMID:1728582
- Egr1: (TS23, RNA in situ) PMID:21267068
- Elf4: (TS23, RNA in situ) PMID:21267068
- Elk3: (TS23, RNA in situ) PMID:21267068
- Emilin1: (TS13, RNA in situ) PMID:12475644; (TS21, RNA in situ) PMID:12475644
- Emilin2: (TS23, RNA in situ) PMID:21267068
- En1 (engrailed 1): (TS12, immunohistochemistry) PMID:1680044
- En2: (TS12, immunohistochemistry) PMID:1680044
- Enpp2: (TS21, RNA in situ) PMID:17366625; (TS26, RNA in situ) PMID:10473125; 2 more
- Ep300: (TS15, immunohistochemistry) PMID:19598128; (TS13, immunohistochemistry) PMID:19598128
- Epha2: (TS14, RNA in situ) PMID:7918100; (TS12, RNA in situ) PMID:7947319; 1 more
- Ephb3: (TS17, RNA in situ) PMID:7947319; (TS16, RNA in situ) PMID:7947319
- Ephb4: (TS23, RNA in situ) PMID:21267068
- Epor: (TS12, immunohistochemistry); (TS11, immunohistochemistry)
- Eps8: (TS23, RNA in situ) PMID:21267068
- Erbb2: (TS18, immunohistochemistry) PMID:17960183
- Erg: (TS17, RNA in situ) PMID:10704859
- Ets2: (TS22, RNA in situ) PMID:12466854
- Eva1b (eva-1 homolog B): (TS23, RNA in situ) PMID:21267068
- Eva1c: (TS22, RNA in situ) PMID:12466854
- Evx1 (even-skipped homeobox 1): (TS13, RNA in situ) PMID:1349539; (TS12, RNA in situ) PMID:1349539
- F2r: (TS17, RNA in situ) PMID:8291612; (TS23, RNA in situ) PMID:21267068; 2 more
- Fam184b: (TS23, RNA in situ) PMID:21267068
- Fancc: (TS14, RNA in situ) PMID:8789444; (TS12, RNA in situ) PMID:8789444; 1 more
- Fap: (TS23, RNA in situ) PMID:21267068
- Fat4: (TS22, RNA in situ) PMID:32182215
- Fbln1: (TS23, RNA in situ) PMID:21267068; (TS17, RNA in situ) PMID:8850569; 1 more
- Fbln2 (fibulin 2): (TS23, RNA in situ) PMID:21267068
- Fbln5 (fibulin 5): (TS22, RNA in situ) PMID:10428823
- Fbn1: (TS14, RNA in situ) PMID:7829516; (TS24, RNA in situ) PMID:7744963
- Fbn2: (TS23, RNA in situ) PMID:21267068
- Fech: (TS23, RNA in situ) PMID:21267068
- Fgf10: (TS17, RNA in situ) PMID:15329346; (TS12, RNA in situ) PMID:14623822; 1 more
- Fgf18: (TS23, RNA in situ) PMID:21267068
- Fgf2: (TS21, RNA in situ) PMID:9178765
- Fgf3: (TS15, RNA in situ) PMID:3293998
- Fgf4: (TS13, RNA in situ) PMID:7684245
- Fgf6 (fibroblast growth factor 6): (TS19, RNA in situ) PMID:8223280; (TS24, RNA in situ) PMID:8223280; 4 more
- Fgf7: (TS24, RNA in situ) PMID:7655084
- Fgf8: (TS12, RNA in situ) PMID:7768185; (TS12, RNA in situ) PMID:10518499; 1 more
- Fgf9: (TS17, RNA in situ) PMID:15329346
- Fgfbp1: (TS21, RNA in situ) PMID:9178765; (TS19, RNA in situ) PMID:9178765
- Fgfr2: (TS15, RNA in situ) PMID:1667382; (TS22, RNA in situ) PMID:8393815
- Fgfr3: (TS17, RNA in situ) PMID:15329346
- Fgfr4: (TS11, RNA in situ) PMID:14517998
- Fli1: (TS16, RNA in situ) PMID:10891501; (TS22, RNA in situ) PMID:12466854
- Flt4: (TS19, RNA in situ) PMID:16678147
- Fn1 (fibronectin 1): (TS12, immunohistochemistry) PMID:20807571; (TS13, immunohistochemistry) PMID:20807571
- Fndc1: (TS23, RNA in situ) PMID:21267068
- Foxa1: (TS13, RNA in situ) PMID:8187630; (TS19, RNA in situ) PMID:8187630; 2 more
- Foxa2: (TS15, RNA in situ) PMID:9739106; (TS13, RNA in situ) PMID:8187630
- Foxc1: (TS14, RNA in situ) PMID:8375339; (TS20, RNA in situ) PMID:9545561; 4 more
- Foxc2: (TS19, immunohistochemistry) PMID:10364424; (TS21, RNA in situ) PMID:10479458; 5 more
- Foxf1: (TS21, RNA in situ) PMID:9486531
- Foxj3: (TS19, RNA in situ) PMID:15366017
- Frzb: (TS15, RNA in situ) PMID:9178261; (TS11, RNA in situ) PMID:9178261
- Fscn1: (TS13, RNA in situ) PMID:15465486; (TS12, RNA in situ) PMID:15465486
- Fzd1: (TS23, RNA in situ) PMID:21267068
- Fzd2: (TS26, RNA in situ) PMID:11303904; (TS24, RNA in situ) PMID:11303904; 1 more
- Fzd3 (frizzled class receptor 3): (TS19, RNA in situ) PMID:18364260
- Gabpa: (TS22, RNA in situ) PMID:12466854
- Galnt16: (TS23, RNA in situ) PMID:21267068
- Gata3: (TS14, RNA in situ) PMID:10631184
- Gata4: (TS16, RNA in situ) PMID:8045339; (TS11, RNA in situ) PMID:8045339
- Gata6: (TS23, RNA in situ) PMID:21267068
- Gba1: (TS16, RNA in situ) PMID:11749048
- Gdf1: (TS15, RNA in situ) PMID:11071769
- Gdf11: (TS13, RNA in situ) PMID:10072786
- Gdnf: (TS13, RNA in situ) PMID:10704385; (TS17, RT-PCR) PMID:16018995
- Gfra1: (TS22, immunohistochemistry) PMID:12668632; (TS23, RNA in situ) PMID:21267068
- Gja1: (TS20, immunohistochemistry) PMID:1315676; (TS21, immunohistochemistry) PMID:1315676
- Gli1: (TS11, RNA in situ) PMID:8150204; (TS13, knock-in reporter) PMID:12361967; 1 more
- Gli2: (TS12, RNA in situ) PMID:9636069; (TS11, RNA in situ) PMID:8150204
- Gli3: (TS11, RNA in situ) PMID:8150204
- Gng10: (TS23, RNA in situ) PMID:21267068
- Gpr153 (G protein-coupled receptor 153): (TS23, RNA in situ) PMID:21267068
- Gpx4: (TS13, RNA in situ) PMID:16458079
- Grb10: (TS23, RNA in situ) PMID:21267068
- Grn: (TS11, RNA in situ) PMID:12889069; (TS13, RNA in situ) PMID:12889069
- Gsc: (TS13, knock-in reporter) PMID:17127040; (TS15, knock-in reporter) PMID:17127040; 1 more
- Gsta4 (glutathione S-transferase, alpha 4): (TS23, RNA in situ) PMID:21267068
- Gtf2i: (TS12, immunohistochemistry) PMID:20642858
- Gtf2ird1: (TS17, knock-in reporter) PMID:17239664
- Gxylt2: (TS23, RNA in situ) PMID:21267068
- H13: (TS15, RNA in situ) PMID:12972007
- H19: (TS21, RNA in situ) PMID:11874916
- H2ac19: (TS23, RNA in situ) PMID:21267068
- Hand1: (TS15, RNA in situ) PMID:9576835
- Hand2: (TS15, RNA in situ) PMID:9576835; (TS11, RNA in situ) PMID:10393122
- Has1: (TS23, immunohistochemistry) PMID:24057227
- Has2: (TS23, immunohistochemistry) PMID:24057227
- Has3: (TS23, immunohistochemistry) PMID:24057227
- Hdc: (TS23, RNA in situ) PMID:21267068
- Hemk2: (TS22, RNA in situ) PMID:12466854
- Herc3: (TS23, RNA in situ) PMID:21267068
- Hes6: (TS15, RNA in situ) PMID:11044617; (TS17, RNA in situ) PMID:11044617; 1 more
- Hexb: (TS23, RNA in situ) PMID:21267068
- Hhex: (TS15, RNA in situ) PMID:20153842
- Hic1: (TS19, RNA in situ) PMID:10072440; (TS21, RNA in situ) PMID:21309068; 2 more
- Hivep2: (TS23, RNA in situ) PMID:21267068
- Hmgb1: (TS13, RNA in situ) PMID:8180479
- Hmgn1: (TS22, RNA in situ) PMID:12466854
- Hmox1: (TS23, RNA in situ) PMID:21267068
- Hoxa1: (TS12, RNA in situ) PMID:1673098; (TS13, RNA in situ) PMID:2569969; 1 more
- Hoxa3: (TS12, RNA in situ) PMID:2904354; (TS12, RNA in situ) PMID:2879244
- Hoxa4: (TS20, RNA in situ) PMID:2576648
- Hoxb1: (TS15, RNA in situ) PMID:1983472; (TS14, RNA in situ) PMID:1673098; 5 more
- Hoxb2: (TS13, RNA in situ) PMID:8102800
- Hoxb4: (TS19, RNA in situ) PMID:7768176
- Hoxb7: (TS15, RNA in situ) PMID:1983116; (TS16, RNA in situ) PMID:1983116
- Hoxb8: (TS20, RNA in situ) PMID:8096483
- Hoxb9: (TS15, RNA in situ) PMID:2567250; (TS13, RNA in situ) PMID:2567250
- Hoxc5: (TS23, RNA in situ) PMID:21267068
- Hoxc8: (TS13, RNA in situ) PMID:2904354; (TS12, RNA in situ) PMID:2904354; 1 more
- Hoxd1: (TS19, RNA in situ) PMID:1356009
- Hoxd11: (TS17, RNA in situ) PMID:11335109; (TS17, RNA in situ) PMID:10926763; 1 more
- Hoxd13 (homeobox D13): (TS15, RNA in situ) PMID:1685889; (TS17, RNA in situ) PMID:11335109
- Hoxd4: (TS15, RNA in situ) PMID:10926763
- Hoxd8: (TS20, RNA in situ) PMID:1982431
- Hs6st2: (TS17, RNA in situ) PMID:15499561
- Hspb8: (TS19, RNA in situ) PMID:22213583
- Hspg2: (TS16, immunohistochemistry) PMID:8951060; (TS16, immunohistochemistry) PMID:3665768; 4 more
- Hsph1: (TS15, immunohistochemistry) PMID:10378145; (TS17, immunohistochemistry) PMID:10378145
- Htra1: (TS20, RNA in situ) PMID:14973287
- Hunk (hormonally upregulated Neu-associated kinase): (TS22, RNA in situ) PMID:12466854
- Ifi209: (TS23, RNA in situ) PMID:21267068
- Ifnar1: (TS22, RNA in situ) PMID:12466854
- Ifnar2: (TS22, RNA in situ) PMID:12466854
- Ifngr1: (TS22, RNA in situ) PMID:8182339
- Ifngr2: (TS22, RNA in situ) PMID:12466854
- Ifrd2: (TS12, RNA in situ) PMID:9722946
- Ift88: (TS13, immunohistochemistry) PMID:24586199
- Igf2: (TS23, RNA in situ) PMID:21267068; (TS12, RNA in situ) PMID:1964408
- Igfbp4: (TS20, RNA in situ) PMID:14973274
- Igh-VS107: (TS23, RNA in situ) PMID:21267068
- Ikbke: (TS23, RNA in situ) PMID:21267068
- Ikzf1: (TS19, immunohistochemistry) PMID:11526101
- Il10rb: (TS22, RNA in situ) PMID:12466854
- Il11ra2: (TS20, RNA in situ) PMID:7813775; (TS23, RNA in situ) PMID:7813775; 1 more
- Il17rd: (TS12, RNA in situ) PMID:11960706
- Il1rl1: (TS23, RNA in situ) PMID:21267068
- Inhba: (TS17, RNA in situ) PMID:7821227; (TS20, RNA in situ) PMID:7821227
- Iqgap1: (TS23, RNA in situ) PMID:15457341
- Iqgap2: (TS18, RNA in situ) PMID:15457341
- Irx1 (Iroquois homeobox 1): (TS21, RNA in situ) PMID:11714685; (TS11, RNA in situ) PMID:9486539; 1 more
- Irx3: (TS12, RNA in situ) PMID:9486539
- Isl1: (TS21, immunohistochemistry) PMID:18985716; (TS18, immunohistochemistry) PMID:18985716; 2 more
- Islr: (TS23, RNA in situ) PMID:21267068
- Itga5: (TS15, immunohistochemistry) PMID:9334279; (TS13, RNA in situ) PMID:15366018
- Itgam: (TS20, immunohistochemistry) PMID:18430230; (TS22, immunohistochemistry) PMID:18430230
